# ZNF749 (zinc finger protein 749)

Organism: Homo sapiens
Source: ChEA3 tissue library, hematopoietic
Content: genes co-expressed with the factor in samples of this tissue

Co-expressed genes (300):
CYP46A4P RP3-450M14.1 POM121L12 RP11-299A16.1 RP11-323K10.1 ZCCHC13 SSU72L3 ZNRF2P3 RP11-655M14.14 CTD-2593A12.2 RP11-170L3.2 KRTAP20-3 RP11-307N16.7 RP11-697E23.1 OR2A3P MSANTD2P1 ACSBG2 OR4M1 RP11-517B11.6 RP11-737F10.1 MIPEPP2 TRAV18 OR4A49P ABCB9 VDAC1P9
NRN1 AC009161.1 RNGTTP1 SAA4 RP11-19G24.2 WARS2P1 MAGEB6 APOOP3 RP3-389A20.5 NDUFC1 HSFY1P1 SGIP1 RP11-1109M24.12 MTND4P27 SEPTIN14P1 CH17-140K24.8 KRT126P RP11-144C9.1 AC007875.2 DBIL5P2 RP4-614C10.4 ADH7 ERVV-2 AC104389.31 EIF1P3
WFDC13 OR4D5 RP11-170N16.1 RP11-100G15.10 RP11-346C16.2 AC130360.8 USP37 RP11-361A21.3 KIF14 MTND4P28 MIA3 GSTA7P CEP41 S100G TRAV9-1 IGKV3OR2-5 RP11-101E19.8 RBAK-RBAKDN RPS27P5 CTD-2358C21.2 RBMY1J TRIM80P DDX59 TRBV23OR9-2 H3P41
CNN2P6 PPIAP28 OFD1P18Y RP11-654E17.2 RP11-174O3.1 HECW1 DEFA7P RP11-30P21.2 TSSK1B RP11-313I2.13 RFKP2 CHCHD6 SIGLEC8 SPATA32 RBMXL2 RBAK RP11-1008M1.1 NUS1P3 MYH1 AL121578.7 RP11-548K12.4 RP11-340C20.3 PLA2G12B AL662852.1 AL929561.1
BX248413.1 CR388407.1 CR547123.1 CR933783.1 RP11-56P9.11 OTOR ELOA2 CERS3 RP11-960H2.1 GCNT2P1 PLCD4 MTCO1P25 RP4-725K1.1 RCC2P1 OR4C13 SCML2P1 RP11-146F11.2 SETMAR EFCAB6 ARMH2 OR8K5 AC079809.2 FBXO38 RP11-10G15.4 C1DP2
TLR1 TMEM98 RANP8 OR4C9P OPCML RP11-1E1.2 RP11-331H13.1 GJA1P1 RPL7AP23 TBX20 DYDC1 HCG22 DUSP14 GEMIN5 RP11-447H19.3 RPL37P4 CLUHP3 WASF2 NCOR1P3 OXCT2P1 TRIM3 CALR4P ERVFRD-1 CDKL2 CPT1C
NAA25 ALG1 CIR1P3 SMYD3 RP5-837I24.5 PEX5L RP11-989E6.13 AC105339.1 SPDYE22P TRIM60P11Y MTND5P23 RP11-350D17.3 TSEN2 TMEM144 MTND4P8 GGT5 POTEM RPL6P21 MTCYBP9 CTB-47B11.1 P3H4 CFAP69 RP3-399J4.1 ATP5MC1P5 EFCAB3
ARL2BPP2 DPY19L2P5 RP11-874G11.1 MROH3P AFM PCDHB6 RP11-70F11.2 RP11-449H3.2 UBE2D1 ZNF726 DEFB4A RP11-334E6.4 ZNF807P MESTP4 ALOXE3 GAPDHP31 UBQLN4P1 PMCHL2 COL26A1 RP11-428L21.2 ADAD1 MLF1 RP11-168A11.4 LPAL2 RP11-12A20.7
H2AZ2 RP11-573G6.2 TMEM45A NWD1 RP11-551L14.4 AZGP1P1 C1GALT1 ZNF29P ASAH2B CIR1P2 AC068491.3 RP11-368M16.9 AP1M2 CXADRP2 PDE4DIP GAPDHP16 PGBDF ZP3 NKAIN3 RP11-325K19.6 RP11-296P7.4 FH RP11-272L13.2 SLC5A12 NPC1
MTCO2P7 SULT6B1 MAGI2 SLC18A1 GABRA4 RP11-227D13.2 CLDN20 RP11-179H18.5 MDGA2 TIMM8BP2 PTPN3 PAPOLB CTD-2014N11.3 C12orf60 TDGP1 TAOK3 ANKFN1 RP11-545A16.3 DROSHA ADAMTS20 CTD-2375G15.1 RP11-415I12.2 BMP5 AP004289.1 SMARCE1P2
RP1-317E23.6 RP11-274M17.1 CREG2 ZNF586 LGALS8 CH507-236L23.2 CH507-338C24.2 SORCS3 KMO TAFA1 CYP3A7-CYP3A51P DGKE RP11-423H2.1 SFR1P1 FBXO42 PRKAA2 CTBP2P6 RP11-334E6.2 TEX26 ATCAY CTD-2554C21.2 OR11I1P ACOT1 SPATA12 GAPDHP2
PKP4P1 TLL2 TULP4 ACKR3 TPRXL HPN C11orf24 LSP1P1 C4orf50 CCDC14 SRIP2 RP11-242C24.2 FAM117B FCRL3 CACNA1A PRR19 USP9YP21 CACNA1S RPS3AP9 MYORG CLCN2 C1GALT1C1 CTD-3214H19.12 TESK2 KLB
